Transcription factor: HOXB1 (homeobox B1)
Species: Homo sapiens
Database: TFLink, small-scale evidence

Targets (3):
- OTX2 (orthodenticle homeobox 2): inferred by curator [TRED]; PMID 17202159
- TCF4 (transcription factor 4): inferred by curator [TRRUST]; PMID 29087512, 15126340
- TCF7L2 (transcription factor 7 like 2): inferred by curator [TRRUST]; PMID 29087512, 15126340
